Organism: Homo sapiens
Source: Enrichr library ENCODE Histone Modifications 2015
Set type: genes marked by a histone modification in a cell type, from ChIP-seq
Resource: http://genome.ucsc.edu/ENCODE/downloads.html

Genes (2000):
AAR2, ABCA7, ABHD17A, ABHD17B, ABHD17C, ACAA1, ACAA2, ACAD9, ACADS, ACADSB, ACAP2, ACAP3, ACAT1, ACBD3, ACHE, ACO2, ACOX2, ACP1, ACP2, ACP4, ACP6, ACSM4, ACTA1, ACTB, ACTR1A,
ADAM5, ADAMTS1, ADAMTS14, ADAMTS2, ADAMTS3, ADAMTS5, ADAMTS8, ADAMTS9, ADAMTSL3, ADARB1, ADCK5, ADCY5, ADCYAP1, ADD2, ADGRB2, ADH5, ADHFE1, ADI1, ADM2, ADNP, ADRA1A, ADRA2A, ADRA2B, ADRA2C, ADRB1,
ADRB3, ADSL, ADSS1, ADSS2, AEBP2, AFG3L2, AGTR2, AHNAK2, AHSA1, AKAP8L, AKIRIN1, AKR7A2P1, ALDH1A2, ALDOB, ALK, ALMS1, ALOX5, ALOXE3, ALX4, AMDHD2, AMIGO1, AMMECR1L, AMOTL1, AMOTL2, ANAPC2,
ANAPC4, ANGPT4, ANGPTL7, ANKHD1, ANKHD1-EIF4EBP3, ANKRD17, ANKRD18DP, ANKRD19P, ANKRD30BL, ANKRD34B, ANKRD34C, ANP32A, ANP32B, ANTXR1, ANTXR2, AOC2, AP2A2, AP2B1, AP2M1, AP3S1, API5, APLP1, APMAP, APOBEC3A, APRT,
ARFGEF3, ARHGAP24, ARHGAP45, ARHGDIA, ARHGDIG, ARHGEF10, ARHGEF11, ARHGEF12, ARHGEF16, ARHGEF17, ARHGEF2, ARHGEF33, ARHGEF40, ARHGEF7, ARIH1, ARL6IP1, ARMCX2, ARMCX3, ARMCX5, ARMCX6, ARMS2, ARNT2, ARPP19, ASCL1, ASCL2,
ASCL4, ASMT, ASXL3, ATF2, ATF4, ATF5, ATF6, ATG2B, ATL1, ATL2, ATL3, ATP5F1B, ATP5F1C, ATP5F1E, ATP5MF-PTCD1, ATP6V0B, ATRX, ATXN2, ATXN7, AVPR2, AZIN1, B3GALT4, B3GALT5-AS1, B3GAT2, B4GALT5,
BAIAP2L2, BAIAP3, BARHL1, BARHL2, BAZ1A, BAZ1B, BBIP1, BBS2, BCAM, BCCIP, BCL10, BET1, BET1L, BFAR, BHLHE22, BICDL1, BICDL2, BLVRB, BMP2K, BMP7, BMPR1A, BOD1L2, BPIFA4P, BRICD5, BRINP1,
BRPF1, BRWD1, BSX, BTBD1, BTBD6, BTBD7, BTBD9, BTG1, BTG3, BUB1B, BUB3, C10orf71, C10orf90, C11orf96, C14orf180, C15orf40, C18orf32, C1orf52, C1QTNF4, C20orf204, C22orf39, C2CD4B, C8orf82, C9orf153, CA10,
CA5BP1, CAB39, CABP1, CACNA2D4, CACNB4, CACNG1, CACNG2, CACNG4, CACNG5, CACUL1, CALCB, CALR, CAMK1G, CAMK2A, CAMK2D, CAMK2N2, CANX, CAPN10, CAPN9, CAPNS1, CASK, CASZ1, CATSPERQ, CBARP, CBFA2T3,
CBL, CBX7, CCBE1, CCDC162P, CCDC172, CCDC177, CCDC183, CCDC70, CCDC8, CCDC85B, CCKBR, CCN1, CCN5, CCNF, CD151, CD1C, CD24, CD81, CDC20B, CDC27, CDC34, CDC42BPB, CDCA7L, CDH15, CDH23,
CDH24, CDK12, CDK5R2, CDK9, CDKN1C, CDR2, CEBPB, CELF1, CELSR3, CENPB, CEP43, CEP95, CER1, CERK, CERS6, CETP, CFAP47, CFL1, CFTR, CHAT, CHN2, CHRD, CHRDL2, CHRM4, CHRNA4,
CHRNB2, CHST1, CHST7, CHST8, CHST9, CIB4, CILP2, CISD1, CKB, CKMT2, CLASRP, CLC, CLDN2, CLDN3, CLEC4G, CLOCK, CLPTM1, CLSTN1, CLSTN2, CLSTN3, CLU, CLVS1, CMTM5, CNIH2, CNOT1,
CNOT12, CNRIP1, COL25A1, COL4A3, COL4A4, COL5A3, COMP, COPB1, COPB2, COPRS, COPS7B, COQ10B, COQ8A, COQ8B, COX20, COXFA4L2, CPEB1, CPEB2, CPEB3, CPZ, CRB2, CRH, CRIM1, CRK, CRLF1,
CRYBA4, CSF1R, CSGALNACT1, CSGALNACT2, CSMD2, CSNK1A1, CSNK1A1L, CSNK1G1, CSNK1G2, CSNK1G3, CSRNP1, CTNNA1, CTNNBL1, CTXN1, CTXN2, CTXN3, CUL4A, CYC1, CYCSP52, CYFIP2, CYP2E1, CYP4F3, CYTH2, D2HGDH, DACT1,
DAPK2, DAPK3, DCLK1, DCLK2, DCLK3, DDAH2, DDIT4, DDN, DDX11L2, DDX21, DDX24, DDX31, DDX5, DEXI, DGCR5, DGKE, DHCR7, DHFR, DHPS, DHX9, DIO3, DIRAS2, DISC1, DLEU7, DLL4,
DLX3, DLX4, DMRT1, DNAAF11, DNER, DNM2, DOC2B, DOK6, DPYSL2, DRC5, DRGX, DRP2, DSCAM-AS1, DSCR10, DSE, DUSP1, DUSP26, EBF2, EBF3, ECEL1, ECI1, EDN3, EEF1A2, EEF1D, EEIG1,
EFCC1, EFNA3, EFNA4, EGFEM1P, EGFLAM, EHD4, EID1, EIF2A, EIF3J, EIF3M, EIF4A3, EIF4E3, ELAVL3, ELN, EMC10, EMILIN2, EML1, EML4, EML6, EMP2, EMX1, EMX2, ENAH, ENC1, ENDOU,
ENDOV, ENHO, ENTPD6, ENTREP2, EP300, EPM2AIP1, EPN1, ERBB2, ERBB4, ERICH1, ERRFI1, ESAM, ESF1, ESRP1, ETHE1, EXOC3L1, EXOC3L4, EXOC8, EXOSC6, FAAP100, FADD, FAM110C, FAM120AOS, FAM163A, FAM174B,
FAM193A, FAM225A, FAM225B, FAM24A, FAM81A, FAM81B, FANK1, FAT2, FBLL1, FBLN5, FBRS, FBXL14, FBXO31, FBXO34, FBXO42, FCHSD1, FDX2, FERD3L, FFAR1, FFAR2, FGD2, FGF3, FGF4, FIBCD1, FIGLA,
FLJ35024, FLJ35282, FLJ44635, FLJ45079, FLT1, FN1, FOS, FOXB1, FOXC1, FOXD2-AS1, FOXE1, FOXG1, FOXJ1, FOXR2, FOXS1, FRS2, FRY, FRYL, FRZB, FSBP, FSCN2, FSTL3, FTL, FTO, FTX,
FUBP1, FUBP3, FUS, FXN, FYN, FYTTD1, GABPB1-IT1, GABRD, GADD45B, GAK, GAL, GAL3ST1, GALNT1, GALNT12, GALNT13, GALNT16, GALR2, GAN, GAPDH, GARIN2, GARIN5A, GATA2, GATAD2B, GATD1, GBF1,
GBGT1, GCA, GDAP1L1, GEM, GFER, GFI1, GFM1, GFPT1, GFRA1, GFRA4, GGN, GGTA1P, GHRLOS, GHSR, GIPC1, GJA10, GK2, GLIS2, GLRX5, GLUD1, GLYR1, GNA11, GNA13, GNAS, GNG10,
GNG11, GNG12, GNG13, GNGT1, GP1BB, GPAA1, GPR12, GPR146, GPR158, GPR20, GPR26, GPR27, GPR45, GPR62, GPR75, GPR75-ASB3, GPR78, GPX4, GRAMD1A, GRAMD1B, GRB2, GREM1, GRID1, GRIK2, GRIK5,
GRIN3A, GRK2, GRM8, GSC, GSTP1, GTF3C4, GTPBP1, GUCA2A, GUCA2B, GUF1, GUSBP5, H1-4, H2AC6, H2AX, H2BC4, H2BC5, HACD4, HACL2, HAL, HBM, HBQ1, HDAC2, HDAC3, HDAC4, HDAC7,
HDAC9, HDGFL3, HEATR3, HES4, HGF, HGS, HHIPL1, HIGD1A, HIGD2A, HINT3, HK2, HK3, HLA-DPB2, HLA-E, HLF, HLX, HMG20A, HMGN2, HNRNPA1, HNRNPA1P10, HNRNPUL2, HNRNPUL2-BSCL2, HOTTIP, HOXB9, HOXD13,
HP1BP3, HPCAL4, HRK, HS3ST6, HS6ST1, HS6ST2, HS6ST3, HSD11B2, HSF2BP, HSF4, HSH2D, HSP90AA1, HSPA12A, HSPA5, HTR1A, HTT, HTT-AS, HUNK, IARS1, IER3, IER3IP1, IER5L, IFFO1, IFFO2, IFI27L1,
IFNB1, IGFBP3, IGFBP5, IGFL1, IL10RA, IL13, IL17C, IL17F, IL6ST, INA, INE2, INHBB, INPP5E, INSIG1, INSL4, INSM1, INSM2, INSRR, INTS1, IPMK, IPO7, IRF2BP1, IRF2BP2, IRS1, ISYNA1,
ITGA9, ITGB1BP1, ITIH6, ITPK1-AS1, ITPRIP, ITPRIPL2, IZUMO1, JARID2, JDP2, JPH3, JPT1, JUN, JUNB, KALRN, KARS1, KAT7, KCNA5, KCNA6, KCNC1, KCNG3, KCNH1, KCNH2, KCNH3, KCNH4, KCNIP2,
KCNJ12, KCNN2, KCNQ1DN, KCNS3, KCTD12, KDSR, KIAA0513, KIAA1210, KIAA2013, KIF1B, KIF26A, KIF9-AS1, KISS1R, KLC1, KLF15, KLF4, KLHDC7B, KLHDC8A, KLK3, KLK4, KMT5B, KPNA2, KRABD3, KRT14, KRT6A,
KRT8, KRT83, KRTAP13-1, KRTAP20-3, KRTAP22-1, KRTAP22-2, KRTAP25-1, KRTAP26-1, KTI12, KTN1, KTN1-AS1, L1CAM, LAMA2, LAMTOR5, LARGE1, LARP4, LARS2, LASP1, LBX1, LBX1-AS1, LCE2B, LDB3, LDLRAD4, LGALS1, LGALS13,
LGR5, LHB, LHFPL1, LHFPL3, LHFPL4, LHX2, LHX3, LHX9, LIME1, LINC-PINT, LINC00029, LINC00229, LINC00304, LINC00310, LINC00426, LINC00469, LINC00596, LINC00852, LINC01549, LINC01551, LINC02716, LINC02908, LINGO1, LINGO4, LMF1,
LMNA, LMNTD2, LNP1, LOC100127888, LOC100128071, LOC100128361, LOC100128811, LOC100129250, LOC100130197, LOC100130275, LOC100130386, LOC100130522, LOC100130557, LOC100130581, LOC100130894, LOC100131060, LOC100131094, LOC100131096, LOC100131208, LOC100132146, LOC100133311, LOC100133315, LOC100216546, LOC100271836, LOC100272217,
LOC100287036, LOC100288911, LOC100289019, LOC100302401, LOC100505666, LOC100505815, LOC100506033, LOC100506046, LOC100506472, LOC100506548, LOC100506649, LOC100506668, LOC100506866, LOC100506963, LOC100506994, LOC100507003, LOC100507218, LOC100507240, LOC100507421, LOC100630918, LOC143666, LOC144438, LOC145663, LOC146513, LOC148189,
LOC155060, LOC157273, LOC254559, LOC283624, LOC283731, LOC283738, LOC284395, LOC284801, LOC285954, LOC286359, LOC286367, LOC392232, LOC401320, LOC401324, LOC401463, LOC402160, LOC439990, LOC440131, LOC641518, LOC645212, LOC653486, LOC728723, LOC728730, LOC728758, LOC729041,
LOC729603, LOC90834, LOC93432, LPO, LRFN5, LRIT2, LRRC1, LRRC14B, LRRC24, LRRC3, LRRC4, LRRC75A, LRRD1, LRRK1, LRRN1, LRRN2, LRRN3, LRRN4, LSM14A, LSM14B, LSMEM1, LTO1, MAGI3, MAML1, MANF,
MAOA, MAOB, MAP1LC3B, MAP4, MAPK8IP1, MAPK8IP3, MAPRE1, MAPRE2, MAPT, MARK3, MARS2, MASP1, MAST1, MATCAP1, MBTD1, MC3R, MCMBP, MDFI, MDH1, MDH2, MDM2, MDN1, MECOM, MECP2, MEF2B,
MEIS3, MEP1B, MFNG, MFSD11, MGAT3, MICALL2, MIF-AS1, MIR1-2, MIR100, MIR101-2, MIR105-1, MIR1179, MIR1225, MIR1227, MIR1231, MIR124-3, MIR1247, MIR1248, MIR1266, MIR1278, MIR1281, MIR1291, MIR133B, MIR141, MIR1469,
MIR149, MIR1539, MIR17, MIR188, MIR18A, MIR1910, MIR1913, MIR199A1, MIR19A, MIR19B1, MIR200A, MIR200B, MIR200C, MIR203A, MIR203B, MIR2052, MIR208B, MIR20A, MIR21, MIR2113, MIR22, MIR23AHG, MIR24-2, MIR27A, MIR2861,
MIR296, MIR298, MIR3064, MIR3065, MIR3074, MIR31, MIR3115, MIR3117, MIR3121, MIR3122, MIR3124, MIR3125, MIR3126, MIR3128, MIR3131, MIR3132, MIR3136, MIR3138, MIR3140, MIR3141, MIR3151, MIR3153, MIR3158-1, MIR3158-2, MIR3160-1,
MIR3160-2, MIR3169, MIR3173, MIR3175, MIR3176, MIR3177, MIR3178, MIR3182, MIR3183, MIR3184, MIR3185, MIR3186, MIR3187, MIR3189, MIR3194, MIR3197, MIR31HG, MIR324, MIR339, MIR3609, MIR3648-1, MIR3651, MIR3663, MIR3665, MIR3676,
MIR3678, MIR3687, MIR3936, MIR3939, MIR3960, MIR4252, MIR4255, MIR4260, MIR4261, MIR4265, MIR4266, MIR4268, MIR4269, MIR4270, MIR4273, MIR4274, MIR4281, MIR4284, MIR4285, MIR4287, MIR4290, MIR4291, MIR4292, MIR4294, MIR4296,
MIR4299, MIR4303, MIR4305, MIR4308, MIR4312, MIR4316, MIR4325, MIR4426, MIR4464, MIR4521, MIR4530, MIR4531, MIR4632, MIR4638, MIR4648, MIR4656, MIR4657, MIR4658, MIR4667, MIR4681, MIR4700, MIR4712, MIR4713, MIR4745, MIR4746,
MIR4749, MIR4764, MIR4779, MIR4800, MIR4804, MIR489, MIR5047, MIR532, MIR548AC, MIR548AE2, MIR548Q, MIR553, MIR570, MIR589, MIR590, MIR624, MIR626, MIR632, MIR636, MIR638, MIR648, MIR661, MIR663A, MIR663B, MIR671,
MIR7-1, MIR769, MIR9-1, MIR92A1, MIR939, MIR942, MIRLET7A1, MIRLET7B, MIRLET7D, MIRLET7E, MIRLET7F1, MIRLET7G, MITD1, MKI67, MLH1, MLLT10P1, MMP23B, MON1B, MOV10, MPRIP, MRFAP1, MRGPRX1, MRPL14, MRPS26, MSI1,
MSRB2, MSRB3, MT2A, MTRNR2L3, MTSS1, MVD, MXRA7, MYBPH, MYH11, MYL12A, MYLIP, MYO18A, MYO1G, NAALAD2, NAMPT, NCBP3, NCCRP1, NCOA3, NCOA6, NDEL1, NDUFAF5, NDUFB11, NDUFV3, NECTIN1, NECTIN2,
NEFH, NEFL, NEK1, NEK2, NEK6, NELL2, NENF, NEO1, NEU2, NEUROD1, NEUROG1, NEUROG2, NHLH1, NIPAL2, NIT1, NKIRAS1, NKRF, NKX2-1, NKX6-2, NLGN1, NLRC5, NLRP6, NMNAT2, NOP14-AS1, NOP16,
NOTUM, NOVA2, NOXO1, NPAS1, NPB, NPDC1, NPLOC4, NPPA, NPPA-AS1, NPPC, NPY, NPY2R, NR1D2, NR1H2, NR1H3, NR1H4, NR2C2, NR2E1, NRARP, NRGN, NSG1, NSMF, NT5DC3, NTN1, NTNG1,
NTPCR, NTRK3, NUAK1, NUAK2, NUBP1, NUBP2, NUDCD1, NUDCD2, NUDCD3, NUDT14, NUDT9P1, NUTF2, NXPE1, OAZ1, OCIAD1, OGA, ONECUT1, ONECUT3, OPA1, OPRD1, OR10K1, OR10K2, OR10R2, OR13J1, OR1J1,
OR1J4, OR1L1, OR1L8, OR1N1, OR2A2, OR2A25, OR2A5, OR2W1, OR56A1, OR8B8, ORC6, OSBPL3, OSGEP, OST4, P2RY11, P4HB, PALD1, PALM2AKAP2, PAPLN, PAPPA2, PAQR3, PAQR4, PAQR6, PARD3, PARM1,
PARP1, PARP2, PARP4, PARP6, PARP8, PARP9, PARVA, PARVB, PARVG, PAWR, PAX1, PAX2, PAX3, PAX4, PAX5, PAX6, PAX7, PAX9, PBLD, PCBP2, PCDH10, PCDHGC5, PCGEM1, PCM1, PCMT1,
PCSK6, PDCD5, PDE1B, PDE3B, PDK4, PDLIM2, PDP1, PDXP, PDYN, PDZRN4, PFDN2, PFN1, PGAM1, PGAM2, PGAP3, PGR, PHF10, PHLDA1, PHLDA2, PHLDA3, PHPT1, PHRF1, PIAS1, PIAS2, PIAS3,
PIAS4, PIBF1, PIEZO1, PIM3, PINX1, PIP5KL1, PITHD1, PITPNB, PIWIL2, PKHD1L1, PLA2G4B, PLAAT5, PLEKHA3, PLEKHA5, PLEKHA8, PLEKHB2, PLEKHD1, PLK3, PLK5, PLP2, PLPP1, PLXNA4, PNLIPRP1, PNMA1, PNMA2,
POP1, POT1, POU4F1, POU4F3, PP14571, PPA2, PPAN, PPAT, PPCS, PPDPF, PPIA, PPIB, PPIC, PPIE, PPIF, PPIG, PPM1B, PPM1D, PPM1G, PPM1N, PPP1R15A, PPP2R2C, PPP3CA-DT, PPP4C, PPWD1,
PRAG1, PRDM12, PRDM13, PRDM14, PRDM16, PRDM16-DT, PRELID1, PRIMA1, PRLHR, PRMT1, PRMT2, PRMT6, PRMT7, PRMT8, PRO0611, PROK2, PROSER2, PROSER3, PRPH, PRR22, PRR5, PRRC2B, PRRC2C, PRRT4, PRSS33,
PRSS50, PRTG, PSMA1, PSMA7, PSMD2, PSME4, PTCHD1, PTGDS, PTGER3, PTOV1, PTPN5, PTPRCAP, PTPRD, PTPRF, PTPRG, PTPRK, PTPRM, PTPRN, PTPRO, PTPRR, PTPRS, PTPRU, PTTG1IP, PUM2, PUSL1,
PVALB, PYDC1, PZP2P, QRFPR, QSER1, QTGAL, RAB11FIP3, RAB24, RAB39A, RAB3GAP2, RAB9B, RABEP1, RABGAP1L, RABGGTB, RAD54L2, RAI14, RALGPS1, RANBP1, RANBP3L, RANBP9, RASA3, RASD1, RASGRP2, RASSF7, RAX2,
RBM10, RBM15B, RBPMS2, RCOR1, RDH13, RDH16, REEP4, RESP18, RFPL2, RFPL3, RGMA, RHBDL3, RHOG, RIC8A, RIN1, RIOK3, RIOX1, RIPK3, RIPPLY1, RLIM, RNF113B, RNF152, RNF182, RNF223, RNF31,
RNF38, RNF4, ROBO3, ROCK1P1, ROCK2, ROR2, RPL11, RPL12, RPL13, RPL14, RPL15, RPL17, RPL18, RPL18A, RPL23, RPL23AP32, RPL30, RPL31, RPL32, RPL34, RPL35, RPL36, RPL37, RPL38, RPL39,
RPLP0, RPLP1, RPLP2, RPP14, RPS26, RPS3A, RPS6KA2, RPS6KA4, RSKR, RSL24D1, RSRC1, RSRC2, RSRP1, RTL5, RTL9, RTN2, RUBCN, RUSC1, RUSC1-AS1, RXFP3, RYR2, S100A6, SAFB, SAFB2, SALL3,
SAMD1, SAMD12-AS1, SAR1A, SARM1, SARNP, SART3, SAXO4, SBF1, SC5D, SCAPER, SCARNA1, SCARNA12, SCARNA15, SCARNA5, SCEL, SCG5, SCGB1C1, SCGB1D4, SCGB3A1, SCMH1, SCML1, SCN2A, SCN3A, SCN3B, SCN5A,
SCN8A, SCNN1A, SCNN1B, SCNN1D, SCO2, SCRIB, SCT, SDF2L1, SDHAF2, SEC14L2, SEC14L5, SEC23IP, SEC61B, SEC61G, SELPLG, SERP1, SERPINA10, SERPINA4, SERPINA7, SESN2, SF3B1, SFXN1, SFXN5, SGPL1, SH2D7,
SHANK3, SHISA2, SHLD2, SHPRH, SIGIRR, SIK2, SIM2, SIRAL1, SIRAL2, SKOR1, SLAIN1, SLBP, SLC13A1, SLC16A1, SLC16A10, SLC16A2, SLC16A3, SLC16A4, SLC16A6, SLC16A8, SLC16A9, SLC18A2, SLC18A3, SLC1A2, SLC22A17,
SLC23A3, SLC24A5, SLC25A1, SLC25A10, SLC25A13, SLC25A17, SLC25A21, SLC25A22, SLC25A24, SLC25A28, SLC25A3, SLC25A32, SLC25A36, SLC25A38, SLC25A39, SLC25A40, SLC25A44, SLC25A48, SLC25A5, SLC25A5-AS1, SLC27A2, SLC27A4, SLC30A2, SLC32A1, SLC37A1,
SLC38A8, SLC3A1, SLC3A2, SLC4A7, SLC4A8, SLC6A2, SLC6A3, SLC6A5, SLC75A1, SLC7A6OS, SLCO4A1, SLCO5A1, SLED1, SLIRP-OT1, SLIT1, SLITRK1, SLPI, SLTM, SMAD7, SMARCB1, SMIM5, SMPX, SMTNL2, SNAI2, SNAI3-AS1,
SNAP25, SNAPC2, SNAPC5, SNHG10, SNHG7, SNORA10, SNORA11, SNORA15, SNORA16A, SNORA17A, SNORA17B, SNORA20, SNORA21, SNORA23, SNORA24, SNORA25, SNORA26, SNORA27, SNORA28, SNORA29, SNORA2A, SNORA2B, SNORA2C, SNORA30, SNORA31,
SNORA32, SNORA33, SNORA35, SNORA36A, SNORA37, SNORA38, SNORA3B, SNORA4, SNORA40, SNORA41, SNORA44, SNORA46, SNORA47, SNORA48, SNORA49, SNORA50A, SNORA50C, SNORA51, SNORA52, SNORA53, SNORA54, SNORA55, SNORA56, SNORA58, SNORA5A,
SNORA5B, SNORA5C, SNORA6, SNORA61, SNORA62, SNORA63, SNORA64, SNORA65, SNORA66, SNORA67, SNORA68, SNORA69, SNORA71A, SNORA71B, SNORA72, SNORA75, SNORA78, SNORA79, SNORA7A, SNORA80A, SNORA80E, SNORA81, SNORA84, SNORD10, SNORD110,
SNORD111, SNORD111B, SNORD113-2, SNORD117, SNORD119, SNORD121B, SNORD15B, SNORD17, SNORD1A, SNORD1B, SNORD1C, SNORD20, SNORD21, SNORD22, SNORD27, SNORD28, SNORD29, SNORD30, SNORD31, SNORD32A, SNORD33, SNORD34, SNORD35A, SNORD35B, SNORD36A,
SNORD36C, SNORD38A, SNORD38B, SNORD42A, SNORD44, SNORD46, SNORD47, SNORD4A, SNORD4B, SNORD50A, SNORD50B, SNORD51, SNORD52, SNORD56, SNORD57, SNORD58A, SNORD58B, SNORD58C, SNORD59A, SNORD59B, SNORD65, SNORD69, SNORD70, SNORD71, SNORD72,
SNORD73A, SNORD76, SNORD77, SNORD78, SNORD79, SNORD80, SNORD81, SNORD82, SNORD83A, SNORD83B, SNORD86, SNORD88B, SNORD88C, SNORD90, SNORD96B, SNORD97, SNORD98, SNORD99, SNRNP200, SNX16, SOCS1, SOCS3, SORCS2, SOS2, SOX14,
SOX17, SOX18, SOX8, SOX9, SP9, SPAG9, SPATA13, SPATA16, SPATA2L, SPATA9, SPATS2L, SPEF1, SPHK1, SPHK2, SPINDOC, SPON1, SPRN, SPRTN, SPSB2, SPSB4, SPTB, SPTBN1, SPTBN4, SPTBN5, SQSTM1,
SRCIN1, SRD5A2, SRI, SRRM3, SRSF4, SRSF6, SS18L1, SSTR5, SSX2IP, ST8SIA2, ST8SIA3, ST8SIA5, STAT3, STEAP3, STK17A, STMN3, STRA13, SULF2, SUMO2, SUMO3, SUPT16H, SUSD3, SUSD5, SVOP, SYNGR1,
SYNGR2, SYNGR3, SYPL1, SYPL2, SYT10, SYT5, SYT6, TAF15, TAGAP, TARDBP, TAS2R20, TBATA, TBC1D10B, TBC1D24, TBC1D3, TBC1D3F, TCHH, TCHHL1, TEAD4, TEF, TEKT4, TEP1, TERF2IP, TERT, TESC,
TET2, TET3, TEX2, TFAM, TFCP2L1, TFEB, TFEC, TFF1, TFF3, TGM3, THPO, THUMPD1, TICAM2, TIGD3, TIGD5, TIPARP, TLNRD1, TLX1, TLX1NB, TLX2, TM2D1, TM2D2, TM6SF1, TM6SF2, TM7SF2,
TMEFF2, TMEM145, TMEM151A, TMEM167A, TMEM170A, TMEM170B, TMEM176A, TMEM176B, TMEM181, TMEM215, TMEM216, TMEM239, TMEM245, TMEM26, TMEM59L, TMEM63B, TMPRSS6, TNFRSF12A, TNFRSF25, TNIP2, TNK2, TOMM5, TOPORS, TOR4A, TP53I11,
TP53I13, TP73, TPI1, TPM4, TPSD1, TPSG1, TPST2, TRIB3, TRIM41, TRIM71, TRMT10C, TRMT2A, TSACC, TSHR, TSPAN14, TSPAN33, TSPYL1, TSSK3, TSSK4, TSTD1, TTC21A, TTC28-AS1, TTC9B, TTC9C, TTI2,
TTYH1, TUBA8, TUBGCP2, TUBGCP3, TUBGCP4, TUBGCP6, TUFT1, TUT1, UBA5, UBA52, UBA6-DT, UBC, UBE2B, UBE2G2, UBE2J2, UBE2S, UBFD1, UBN1, UBOX5, UBQLN2, UBR3, UGCG, UGP2, UIMC1, UNC13C,
UNC5D, UQCC5, UQCRB, UQCRBP1, UQCRFS1, UROS, UST, UTP18, UTP20, UTS2R, VENTX, VGLL2, VPS13C, VPS35, VRK1, VSTM2A, VSTM2B, VSTM2L, VSTM4, VSX2, VWA8, WDR20, WDR45B, WDR6, WDR97,
WFDC1, WFIKKN1, WIPF1, WNT3A, WNT9B, WRNIP1, WT1, WT1-AS, WWC1, WWP1, XBP1, XKR7, XPA, XPC, YIPF3, YIPF4, YIPF5, YIPF7, YJEFN3, YWHAH-AS1, ZACN, ZAP70, ZBED4, ZBTB32, ZBTB42,
ZDHHC22, ZFAND1, ZFHX2, ZFHX3, ZFHX4, ZFP36, ZFP36L2, ZFYVE28, ZHX3, ZMIZ1, ZMIZ2, ZNF207, ZNF24, ZNF295-AS1, ZNF324, ZNF385A, ZNF394, ZNF579, ZNF804A, ZNF804B, ZNF865, ZNRF1, ZRANB2-AS1, ZRSR2, ZSWIM8

Gene list: H4K20me1 mammary epithelial cell hg19
